Organism: Rattus norvegicus
Source: Gene Ontology annotations
Aspect: biological process
Evidence codes: ISO sequence orthology

Genes annotated directly (2):
- Mir34a (microRNA 34a): involved in, ISO
- Nr4a3 (nuclear receptor subfamily 4, group A, member 3): acts upstream of or within, ISO

Further genes annotated to more specific terms (34):
- Adam8 (ADAM metallopeptidase domain 8)
- Anxa1 (annexin A1)
- Bax (BCL2 associated X, apoptosis regulator)
- Bbc3 (Bcl-2 binding component 3)
- Ccl5 (C-C motif chemokine ligand 5)
- Cd24 (CD24 molecule)
- Cd274 (CD274 molecule)
- Cd44 (CD44 molecule)
- Cd47 (Cd47 molecule)
- Cdkn2a (cyclin-dependent kinase inhibitor 2A)
- Fcar (Fc alpha receptor)
- Fnip1 (folliculin interacting protein 1)
- Hcar2 (hydroxycarboxylic acid receptor 2)
- Icam1 (intercellular adhesion molecule 1)
- Ido1 (indoleamine 2,3-dioxygenase 1)
- Il10 (interleukin 10)
- Jak3 (Janus kinase 3)
- Lgals5 (galectin 5)
- Lyn (LYN proto-oncogene, Src family tyrosine kinase)
- Mef2c (myocyte enhancer factor 2C)
- Myc (MYC proto-oncogene, bHLH transcription factor)
- Nfkbid (NFKB inhibitor delta)
- P2rx7 (purinergic receptor P2X 7)
- Pdcd7 (programmed cell death 7)
- Perp (p53 apoptosis effector related to PMP22)
- Pik3cb (phosphatidylinositol-4,5-bisphosphate 3-kinase, catalytic subunit beta)
- Pik3cd (phosphatidylinositol-4,5-bisphosphate 3-kinase, catalytic subunit delta)
- Rapgef2 (Rap guanine nucleotide exchange factor 2)
- Siglec1 (sialic acid binding Ig like lectin 1)
- Sirt1 (sirtuin 1)
- Tgfb2 (transforming growth factor, beta 2)
- Tp53 (tumor protein p53)
- Wnt5a (Wnt family member 5A)
- Zc3h8 (zinc finger CCCH type containing 8)

GO term: positive regulation of leukocyte apoptotic process
Any process that activates or increases the frequency, rate or extent of leukocyte apoptotic process.
Identifier: GO:2000108
Parent terms: is a positive regulation of apoptotic process; is a regulation of leukocyte apoptotic process
Regulates: positively regulates leukocyte apoptotic process
Child terms with annotated genes: positive regulation of neutrophil apoptotic process (6); positive regulation of lymphocyte apoptotic process (22); positive regulation of macrophage apoptotic process (3); positive regulation of dendritic cell apoptotic process (4)
